Disease: Diamond-Blackfan anemia 7
Species: Drosophila melanogaster
Database: Alliance of Genome Resources disease annotations
Description: A Diamond-Blackfan anemia that has material basis in heterozygous mutation in the RPL11 gene on chromosome 1p36.11.
Identifier: DOID:0111878
Synonyms: DBA7; RPL11-related Diamond-Blackfan anemia
Parent terms: is a autosomal dominant disease; is a Diamond-Blackfan anemia
Evidence codes: IEA electronic annotation

Associated genes (1):
- RpL11 (Ribosomal protein L11): implicated via orthology, IEA based on RPL11 (Hsa), Rpl11 (Mmu)
